Organism: Homo sapiens
Source: DSigDB
Evidence: approved drug, PubChem bioassay activity

Targets (1):
- OPRM1 (opioid receptor mu 1)

Compound: Oxycodone hydrochloride
